GO term: RING-like zinc finger domain binding
Species: Bos taurus
Database: Gene Ontology annotations
Description: Binding to a RING-like zinc finger domain domain of a protein. The RING-like domain is a zinc finger domain that is related to the C3HC4 RING finger domain.
Identifier: GO:0071535
Parent terms: is a protein domain specific binding
Aspect: molecular function
Evidence codes: IEA electronic annotation

Genes annotated directly (2):
- BMI1 (BMI1 proto-oncogene, polycomb ring finger): enables, IEA
- RNF2 (ring finger protein 2): enables, IEA
